Organism: Homo sapiens
Source: Enrichr library PFOCR Pathways 2023
Set type: genes read from a pathway figure of a published paper
Resource: https://pfocr.wikipathways.org/

Genes (15):
AZIN1, BLCAP, CCNI, CPEB1, DHFR, GABRA3, GLI1, MB, PC, PCX, PRUNE2, RSF1, STAT3, SUFU, TGFBR1

Gene set: PMC6305585 F2
Study: PMC6305585
